Organism: Bos taurus
Source: Gene Ontology annotations
Aspect: biological process
Evidence codes: IEA electronic annotation

Genes annotated directly: involved in, IEA (7):
E1BG16 LOC112446693 LOC281287 LOC781146 LYSB LYZ2 LYZL6

GO term: cytolysis
The rupture of cell membranes and the loss of cytoplasm.
Identifier: GO:0019835
Parent terms: is a cellular process
